signal transduction by p53 class mediator
Mus musculus, Gene Ontology annotations

An intracellular signaling process that is induced by the cell cycle regulator phosphoprotein p53 or an equivalent protein.

Identifier: GO:0072331
Parent terms: is a intracellular signal transduction
Child terms with annotated genes: DNA damage response, signal transduction by p53 class mediator (46); intrinsic apoptotic signaling pathway by p53 class mediator (55)
Aspect: biological process
Evidence codes: IEA electronic annotation; IGI genetic interaction; IMP mutant phenotype; ISO sequence orthology

Genes annotated directly (5):
- Cdkn1a (cyclin dependent kinase inhibitor 1A): involved in, IEA
- Mdm2 (MDM2 proto-oncogene): acts upstream of or within, ISO
- Trp53 (transformation related protein 53): acts upstream of or within, IMP PMID:26334721 | involved in, IEA; ISO
- Sirt1 (sirtuin 1): acts upstream of or within, ISO
- Morn3 (MORN repeat containing 3): acts upstream of or within, ISO

Shown not to apply (1):
- Grem1 (gremlin 1, DAN family BMP antagonist): involved in, IGI with UniProtKB:P04637 PMID:12135612

Further genes annotated to more specific terms (88):
- Aars1 (alanyl-tRNA synthetase 1)
- Acer2 (alkaline ceramidase 2)
- Aen (apoptosis enhancing nuclease)
- Atad5 (ATPase family, AAA domain containing 5)
- Atm (ataxia telangiectasia mutated)
- Atrx (ATRX, chromatin remodeler)
- Bag6 (BCL2-associated athanogene 6)
- Batf (basic leucine zipper transcription factor, ATF-like)
- Bax (BCL2-associated X protein)
- Bbc3 (BCL2 binding component 3)
- Bcl3 (B cell leukemia/lymphoma 3)
- Bok (BCL2-related ovarian killer)
- Brca2 (breast cancer 2, early onset)
- Cables2 (CDK5 and Abl enzyme substrate 2)
- Casp2 (caspase 2)
- Casp6 (caspase 6)
- Cdip1 (cell death inducing Trp53 target 1)
- Chek2 (checkpoint kinase 2)
- Cradd (CASP2 and RIPK1 domain containing adaptor with death domain)
- Csprs (component of Sp100-rs)
- Ddit4 (DNA-damage-inducible transcript 4)
- Ddx5 (DEAD box helicase 5)
- Dyrk2 (dual-specificity tyrosine phosphorylation regulated kinase 2)
- E2f1 (E2F transcription factor 1)
- E2f2 (E2F transcription factor 2)
- E2f7 (E2F transcription factor 7)
- Eda2r (ectodysplasin A2 receptor)
- Ep300 (E1A binding protein p300)
- Ercc2 (excision repair cross-complementing rodent repair deficiency, complementation group 2)
- Fbxo31 (F-box protein 31)
- Fhit (fragile histidine triad gene)
- Foxm1 (forkhead box M1)
- Foxo3 (forkhead box O3)
- Hint1 (histidine triad nucleotide binding protein 1)
- Hipk1 (homeodomain interacting protein kinase 1)
- Hipk2 (homeodomain interacting protein kinase 2)
- Ifi204 (interferon activated gene 204)
- Ifi207 (interferon activated gene 207)
- Jmy (junction-mediating and regulatory protein)
- Kat5 (K(lysine) acetyltransferase 5)
- Mdm4 (MDM4 regulator of p53)
- Mif (macrophage migration inhibitory factor (glycosylation-inhibiting factor))
- Msh2 (mutS homolog 2)
- Muc1 (mucin 1, transmembrane)
- Mybbp1a (MYB binding protein (P160) 1a)
- Myo6 (myosin VI)
- Ndrg1 (N-myc downstream regulated gene 1)
- Ndufs6 (NADH:ubiquinone oxidoreductase core subunit S6)
- Nupr1 (nuclear protein transcription regulator 1)
- Paxip1 (PAX interacting (with transcription-activation domain) protein 1)
- Pdk2 (pyruvate dehydrogenase kinase, isoenzyme 2)
- Perp (PERP, TP53 apoptosis effector)
- Phlda3 (pleckstrin homology like domain, family A, member 3)
- Pidd1 (p53 induced death domain protein 1)
- Pmaip1 (phorbol-12-myristate-13-acetate-induced protein 1)
- Pml (promyelocytic leukemia)
- Pou4f1 (POU domain, class 4, transcription factor 1)
- Pou4f2 (POU domain, class 4, transcription factor 2)
- Ppm1d (protein phosphatase 1D magnesium-dependent, delta isoform)
- Ppp1r13b (protein phosphatase 1, regulatory subunit 13B)
- Ppp2r5c (protein phosphatase 2, regulatory subunit B', gamma)
- Prap1 (proline-rich acidic protein 1)
- Pycard (PYD and CARD domain containing)
- Rbm38 (RNA binding motif protein 38)
- Rbx1 (ring-box 1)
- Rpl26 (ribosomal protein L26)
- Rps27l (ribosomal protein S27-like)
- Rps6ka6 (ribosomal protein S6 kinase A6)
- Rrp8 (ribosomal RNA processing 8)
- Sesn2 (sestrin 2)
- Shisa5 (shisa family member 5)
- Slc39a13 (solute carrier family 39 (metal ion transporter), member 13)
- Slc39a7 (solute carrier family 39 (zinc transporter), member 7)
- Snw1 (SNW domain containing 1)
- Sp100 (nuclear antigen Sp100)
- Stk11 (serine/threonine kinase 11)
- Tfap4 (transcription factor AP4)
- Tmem109 (transmembrane protein 109)
- Topors (topoisomerase I binding, arginine/serine-rich)
- Triap1 (TP53 regulated inhibitor of apoptosis 1)
- Trp53bp2 (transformation related protein 53 binding protein 2)
- Trp63 (transformation related protein 63)
- Trp73 (transformation related protein 73)
- Ufl1 (UFM1 specific ligase 1)
- Usp10 (ubiquitin specific peptidase 10)
- Usp28 (ubiquitin specific peptidase 28)
- Wwox (WW domain-containing oxidoreductase)
- Zfp385b (zinc finger protein 385B)
